Hypoplastic left ventricle
Homo sapiens, Human Phenotype Ontology gene annotations

A severe congenital heart defect characterized by underdevelopment of the left ventricle.

Identifier: HP:0004383
Synonyms: Heart left ventricle hypoplasia; Left ventricular hypoplasia; Underdeveloped left heart
Parent terms: is a Hypoplastic ventricle; is a Congenital malformation of the left heart

Genes with this phenotype in their diseases (52):
- ARHGAP31 (Rho GTPase activating protein 31): Adams-Oliver syndrome 1 (OMIM:100300)
- B3GLCT (beta 3-glucosyltransferase): Peters plus syndrome (ORPHA:709, very rare)
- CCDC22 (CCC complex scaffolding subunit CCDC22): 3C syndrome (ORPHA:7, frequent)
- CDK8 (cyclin dependent kinase 8): intellectual developmental disorder with hypotonia and behavioral abnormalities (OMIM:618748, 1/12)
- CFAP53 (cilia and flagella associated protein 53): heterotaxy, visceral, 6, autosomal (OMIM:614779, 1/2)
- CIROP (ciliated left-right organizer metallopeptidase): visceral heterotaxy 12 (OMIM:619702, 1/21)
- CIROZ (ciliated left-right organizer protein containing ZP-N domains): visceral heterotaxy 14 (OMIM:621080, 3/17)
- COQ4 (coenzyme Q4): neonatal encephalomyopathy-cardiomyopathy-respiratory distress syndrome (OMIM:616276, very rare)
- CPLANE1 (ciliogenesis and planar polarity effector complex subunit 1): orofaciodigital syndrome type 6 (OMIM:277170, 1/12)
- CREBBP (CREB binding lysine acetyltransferase): Rubinstein-Taybi syndrome due to CREBBP mutations (OMIM:180849, 1/4)
- DAW1 (dynein assembly factor with WD repeats 1): ciliary dyskinesia, primary, 52 (OMIM:620570, 2/6)
- DEPDC5 (DEP domain containing 5, GATOR1 subcomplex subunit): developmental and epileptic encephalopathy 111 (OMIM:620504, 1/1)
- DPYSL5 (dihydropyrimidinase like 5): 3C syndrome (ORPHA:7, frequent)
- DTNA (dystrobrevin alpha): left ventricular noncompaction 1 (OMIM:604169, 1/6)
- EP300 (EP300 lysine acetyltransferase): Rubinstein-Taybi syndrome due to CREBBP mutations (OMIM:180849, 1/4)
- FLI1 (Fli-1 proto-oncogene, ETS transcription factor): Jacobsen syndrome (ORPHA:2308, occasional)
- FOXF1 (forkhead box F1): alveolar capillary dysplasia with misalignment of pulmonary veins (OMIM:265380, 5/37); Congenital alveolar capillary dysplasia (ORPHA:210122, frequent)
- FRA16E (fragile site, distamycin A type, rare, fra(16)(p12.1)): chromosome 16p12.1 deletion syndrome (OMIM:136570, 4/21)
- GATA4 (GATA binding protein 4): 8p23.1 microdeletion syndrome (ORPHA:251071, occasional)
- GATA5 (GATA binding protein 5): Familial bicuspid aortic valve (ORPHA:402075, very rare)
- GATA6 (GATA binding protein 6): atrioventricular septal defect 5 (OMIM:614474, 1/1)
- GJA1 (gap junction protein alpha 1): Hypoplastic left heart syndrome (ORPHA:2248, very frequent)
- GNB2 (G protein subunit beta 2): neurodevelopmental disorder with hypotonia and dysmorphic facies (OMIM:619503, 1/12)
- H3-3B (H3.3 histone B): Bryant-Li-Bhoj neurodevelopmental syndrome 2 (OMIM:619721, 1/13)
- HAAO (3-hydroxyanthranilate 3,4-dioxygenase): vertebral, cardiac, renal, and limb defects syndrome 1 (OMIM:617660, 1/2)
- HYAL2 (hyaluronidase 2): Muggenthaler-Chowdhury-Chioza syndrome (OMIM:621063, 1/6)
- IFT27 (intraflagellar transport 27): Bardet-Biedl syndrome 19 (OMIM:615996, 1/19)
- KDM6A (lysine demethylase 6A): Kabuki syndrome 1 (OMIM:147920, 1/30)
- KMT2D (lysine methyltransferase 2D): Kabuki syndrome 1 (OMIM:147920, 1/30)
- KYNU (kynureninase): vertebral, cardiac, renal, and limb defects syndrome 2 (OMIM:617661, 1/2)
- MCTP2 (multiple C2 and transmembrane domain containing 2): Distal deletion 15q syndrome (ORPHA:1596, occasional)
- MKKS (MKKS centrosomal shuttling protein): McKusick-Kaufman syndrome (ORPHA:2473, occasional)
- MYRF (myelin regulatory factor): cardiac-urogenital syndrome (OMIM:618280)
- NADSYN1 (NAD synthetase 1): vertebral, cardiac, renal, and limb defects syndrome 3 (OMIM:618845, 1/3)
- NKX2-5 (NK2 homeobox 5): Hypoplastic left heart syndrome (ORPHA:2248, very frequent); Hypoplastic Left Heart Syndrome 2 (OMIM:614435, 1/1); Familial bicuspid aortic valve (ORPHA:402075, very rare)
- NOTCH1 (notch receptor 1): Familial bicuspid aortic valve (ORPHA:402075, very rare)
- NR2F2 (nuclear receptor subfamily 2 group F member 2): 46,xx sex reversal 5 (OMIM:618901, 1/3); congenital heart defects, multiple types, 4 (OMIM:615779, 1/10)
- PAH (phenylalanine hydroxylase): Maternal phenylketonuria syndrome (ORPHA:2209, frequent)
- PKD1L1 (polycystin 1 like 1, transient receptor potential channel interacting): heterotaxy, visceral, 8, autosomal (OMIM:617205, 3/3)
- PLXND1 (plexin D1): congenital heart defects, multiple types, 9 (OMIM:620294, 3/4)
- ROBO4 (roundabout guidance receptor 4): Familial bicuspid aortic valve (ORPHA:402075, very rare)
- SMAD6 (SMAD family member 6): Familial bicuspid aortic valve (ORPHA:402075, very rare)
- SPOP (speckle type BTB/POZ protein): Nabais Sa-de Vries Syndrome, Type 2 (OMIM:618829, 1/5)
- STAG2 (STAG2 cohesin complex component): Holoprosencephaly 13, X-linked (OMIM:301043, 3/12); Mullegama-Klein-Martinez syndrome (OMIM:301022, very rare)
- TBX1 (T-box transcription factor 1): 22q11.2 duplication syndrome (ORPHA:1727, occasional)
- TBX5 (T-box transcription factor 5): Holt-Oram syndrome (ORPHA:392, occasional); Holt-Oram syndrome (OMIM:142900)
- TMEM218 (transmembrane protein 218): Joubert syndrome 39 (OMIM:619562, 1/8)
- TRAF7 (TNF receptor associated factor 7): cardiac, facial, and digital anomalies with developmental delay (OMIM:618164, 1/7)
- VPS35L (VPS35 endosomal protein sorting factor like): 3C syndrome (ORPHA:7, frequent)
- WASHC5 (WASH complex subunit 5): Ritscher-Schinzel syndrome 1 (OMIM:220210); 3C syndrome (ORPHA:7, frequent)
- WT1 (WT1 transcription factor): Meacham Winn Culler Syndrome (OMIM:608978, 5/13); Meacham syndrome (ORPHA:3097, frequent)
- ZIC3 (Zic family zinc finger 3): heterotaxy, visceral, 1, X-linked (OMIM:306955, 2/2)

Genes in whose patients this phenotype was looked for and not seen (1):
- NIPBL (NIPBL cohesin loading factor): Cornelia de Lange syndrome 1 (OMIM:122470, 0/24)
